# developmental and epileptic encephalopathy 40

Organism: Homo sapiens
Source: Rat Genome Database disease ontology annotations
Evidence codes: IAGP association of genotype and phenotype

A developmental and epileptic encephalopathy that has material basis in homozygous or compound heterozygous mutation in the GUF1 gene on chromosome 4p12.

Genes annotated directly (1):
- GUF1 (GTP binding elongation factor GUF1): IAGP from ClinVar; IAGP from OMIM; IAGP from ClinVar PMID:25741868; 1 more

Identifier: DOID:0080427
Synonyms: DEE40; early infantile epileptic encephalopathy 40; EIEE40; GUF1-RELATED CONDITION
Parent terms: is a early infantile epileptic encephalopathy; is a autosomal recessive disease; is a developmental and epileptic encephalopathy
